Organism: Sus scrofa
Source: TISSUES (Jensen lab), knowledge channel; confidence from 1 to 5
Aspect: BrendaTissueOBO

Genes annotated directly: confidence 4, UniProtKB-RC (18):
ADCYAP1, CARTPT, CRSP-2, CRSP3, GALP, GHRH, GNRH1, HCRT, HCRTR1, HCRTR2, LEPR, MCHR1, MTNR1A, NPY, NPY1R, PDYN, POU3F3, SST

Term: hypothalamus
The ventral part of the diencephalon that forms the floor and part of the lateral wall of the third ventricle. Anatomically, it includes the preoptic area, optic tract, optic chiasm, mammillary bodies, tuber cinereum, infundibulum, and neurohypophysis, but for physiological purposes the neurohypophysis is considered a distinct structure. The hypothalamus may be divided into five regions or areas (area hypothalamica rostralis, area hypothalamica dorsalis, area hypothalamica intermedia, area hypothalamica lateralis and area hypothalamica posterior) or into three longitudinal zones (periventricular zone, medial zone, and lateral zone). The hypothalamic nuclei constitute that part of the corticodiencephalic mechanism that activates, controls and integrates the peripheral autonomic mechanisms, endocrine activity, and many somatic functions, e.g., a general regulation of water balance, body temperature, sleep, and food intake, and the development of secondary sex characteristics. The hypothalamus secretes vasopressin and oxytocin, which are stored in the pituitary, as well as many releasing factors (hypophysiotropic hormones), by means of which it exerts control over functions of the adenohypophysis.
Identifier: BTO:0000614
Parent terms: is a endocrine gland; part of diencephalon; part of limbic system
